Organism: Gallus gallus
Source: Gene Ontology annotations
Aspect: biological process
Evidence codes: IEA electronic annotation

Genes annotated directly (2):
- MUL1 (mitochondrial E3 ubiquitin protein ligase 1): involved in, IEA
- TARBP2 (TARBP2, RISC loading complex RNA binding subunit): involved in, IEA

GO term: negative regulation of defense response to virus by host
Any host process that results in the inhibition of antiviral immune response mechanisms, thereby facilitating viral replication. The host is defined as the larger of the organisms involved in a symbiotic interaction.
Identifier: GO:0050689
Synonyms: down regulation of antiviral response by host; down-regulation of antiviral response by host; downregulation of antiviral response by host; negative regulation by host of antiviral response; negative regulation of antiviral response by host
Parent terms: is a negative regulation of defense response to virus; is a regulation of defense response to virus by host
